Term: colonic cancer cell
Species: Rattus norvegicus
Database: TISSUES (Jensen lab), knowledge channel; confidence from 1 to 5
Description: A malignant tumour arising from the inner wall of the large intestine.
Identifier: BTO:0000586
Parent terms: is a gastrointestinal cancer cell
Aspect: BrendaTissueOBO

Genes annotated directly (2):
- Fut1 (fucosyltransferase 1): confidence 4, UniProtKB-RC
- Fut2 (fucosyltransferase 2): confidence 4, UniProtKB-RC
